Organism: Homo sapiens
Source: Enrichr library Reactome 2022
Set type: genes taking part in a curated pathway
Resource: https://reactome.org/download-data

Genes (10):
ADSL, ADSS1, ADSS2, ATIC, COASY, GART, GMPS, IMPDH2, PAICS, PFAS

Set: Purine Ribonucleoside Monophosphate Biosynthesis R-HSA-73817
